# NCIH146_LUNG

Organism: Homo sapiens
Source: Harmonizome dataset CCLE Cell Line Proteomics
Set type: cell line
Association: gene-cell line associations by differential expression of genes across cell lines
Measurement: protein expression by mass spectrometry

Small Cell Lung Cancer cell line (Cancer Cell Line Encyclopedia)

Genes (337):
SH3BP1, ATP13A3, MBOAT7, ATF2, PINX1, DNAJC1, TCIRG1, NDRG2, P4HA1, TSEN54, PCDH1, TACSTD2, ACSL1, RBBP7, SNX24, OSTF1, SLC31A1, PXMP4, UQCRH, RANBP10, CTSC, NFE2L2, ZEB1, XPNPEP3, TRANK1,
ZCCHC24, SMIM20, DHRS4L1, SCAI, BICD1, SLC7A6, SUMO1, BCL7C, RAPGEF1, SLC17A5, SPPL2B, POLDIP2, SMTN, SUOX, STARD3, IL16, UFM1, CD38, COQ6, RPS28, FGFR1, TMEM43, CPNE3, KRT76, MED14,
NFIX, GOLGA3, SLC25A16, XRCC3, DCD, PHC3, EHD3, MEN1, IGKC, STX18, PARP14, WDR75, TYMP, SOX6, CDC42EP2, CCPG1, FLNC, SLC50A1, IQCN, AZI2, APMAP, DDX4, MRC2, NEDD8-MDP1, CCT3,
KRI1, RUBCN, MTDH, PRKAR1A, PHF20L1, FNDC3B, YWHAH, AP3S1, MAN1A2, MDH1, ATXN7L3, DCUN1D4, FPGT, RPS6KA5, FAM168A, GANAB, IRF2BP1, ATAD2, MYO1C, IQSEC1, KIFC1, SEPTIN4, MRPL41, PPP1R12A, RXRA,
ARIH1, ALDH4A1, ERAL1, POLG2, CORO2B, THOC7, VTA1, ASB6, TARDBP, ITGA3, RDH10, RAD51, UBL3, EXOSC7, NACA, CLN5, PSMC6, ICMT, DENND11, CHSY1, SYNRG, SERPINA3, APOA1, OTUD4, SLC20A1,
MED21, NR3C1, CSNK1E, TGIF1, AUP1, UVSSA, AFP, PWWP2B, IFIT3, SP140L, CRELD1, TRPM4, SBF1, MCM4, ACVR1, WNK1, SP110, UHRF1, SIL1, MEX3C, PARD3B, OSMR, TAPBP, COX15, TPM1,
ZNHIT6, ROCK2, METTL16, WASHC3, MDC1, SNX2, PELI2, GRN, PAIP2, TPT1, DST, KCNMA1, PRKAG1, REXO4, RNF31, SP100, GNL3L, PPA2, RRN3, AGPAT2, USP25, PRPF6, PURG, CSTA, GZF1,
A1CF, TRIP4, FBXO7, CDCA3, DNAH5, SERPINF2, COPA, GOLGA4, ZFYVE21, SMARCE1, GSTP1, PRMT1, CDK17, FAHD2B, TAPBPL, YARS1, BICRA, ECI2, PPP6R3, COMT, CDC50A, PPP1R1B, TTC28, TRRAP, CARMIL1,
SLC25A33, SESN2, PPT1, TADA2B, UBAP1, DBNL, CAPZA1, ZNF777, NAA15, MRPL30, DIAPH1, LRP5, XYLB, C2CD3, LIMA1, CTDSPL2, GPX8, CTSA, RIPK2, GCSH, ACADM, MANF, MGAT1, LAMB1, PTPRS,
CYB5R1, SDR16C5, CEP43, UBE2D2, CA12, CA1, CEMIP2, MBOAT1, MUC1, WRN, DHCR7, THG1L, ECHDC3, CYRIA, C1R, OSTC, IVL, TAMM41, MRPS25, NQO2, CMC4, GIGYF2, MAPDA, BRI3BP, ATP5PF,
NUS1P3, RAI14, ERCC4, DOCK7, TRIM33, AP1M1, DDX20, ARMCX1, GPRC5C, FDX1, SRR, HBS1L, ANXA4, RHOJ, RNF14, PIGG, MED9, TDRD7, PRKAG2, PHLDA1, NANS, MYEF2, COX5B, TENM2, LRP6,
GPR107, MMP14, MRPL48, GCAT, OSBPL3, SFXN1, DYNC2H1, NCAPD2, MIDEAS, SRP54, MAN2A2, SRSF5, PLEKHO2, MAPRE1, CLINT1, CYP1B1, ZNF593, NOS3, CD9, CIRBP, SUN1, SRSF3, SFXN3, HTATIP2, UXT,
MRPS15, TRIT1, ILF2, B3GALT6, FKRP, SMYD4, WDR5, TNS1, IKZF4, GM2A, NUP205, PDP2, RPS4Y1, MIMS1, SSU72, NUDT4, TRIP6, CSF1, ARHGAP11A, HSD17B12, CAT, MRPS10, NEFM, SPEN, TMEM67,
SEPTIN6, RPS15, PRPF19, TOR1AIP2, RPS6KA6, PFDN1, CAPZB, CTH, TFDP2, UPRT, FBP1, MLX

Link: https://depmap.org/portal/cell_line/NCIH146_LUNG
